Organism: Homo sapiens
Source: Alliance of Genome Resources disease annotations
Evidence codes: IAGP association of genotype and phenotype

Associated genes (1):
- GLB1 (galactosidase beta 1): implicated, IAGP

Disease: mucopolysaccharidosis type IVB
A mucopolysaccharidosis IV characterized by skeletal dysplasia, corneal clouding, and increased urinary keratan sulfate excretion that has material basis in homozygous or compound heterozygous mutation in the GLB1 gene on chromosome 3p22.3.
Identifier: DOID:0111392
Synonyms: beta-D-galactosidase deficiency; Morquio's disease Type B; Morquio disease B; Morquio disease type B; Morquio syndrome B; Morquio Syndrome, Type B
Parent terms: is a autosomal recessive disease; is a mucopolysaccharidosis IV
